Organism: Bos taurus
Source: Gene Ontology annotations
Aspect: molecular function
Evidence codes: IBA biological aspect of ancestor; IEA electronic annotation

Genes annotated directly (3):
- SLC28A2 (solute carrier family 28 member 2): enables, IBA; IEA
- SLC29A1 (solute carrier family 29 member 1): enables, IEA
- SLC29A2 (solute carrier family 29 member 2): enables, IEA

Further genes annotated to more specific terms (1):
SLC25A26

GO term: purine nucleoside transmembrane transporter activity
Enables the transfer of a purine nucleoside, a purine base covalently bonded to a ribose or deoxyribose sugar, from one side of a membrane to the other.
Identifier: GO:0015211
Parent terms: is a nucleoside transmembrane transporter activity
Child terms with annotated genes: S-adenosyl-L-methionine:S-adenosyl-L-homocysteine antiporter activity (1)
